Cell type: Microglial cell, Retina
Species: Homo sapiens
Database: CellMarker 2.0
Cell Ontology: CL:0000129
Papers: A single-cell transcriptome atlas of the adult human retina. The EMBO journal 2019 (PMID 31436334) | Single-cell transcriptomic atlas of the human retina identifies cell types associated with age-related macular degeneration. Nature communications 2019 (PMID 31653841)
Tissue: Retina
Condition: normal

Marker genes (7):
- CD163 (CD163 molecule): experiment (PMID 31653841)
- C1QA (complement C1q A chain): experiment (PMID 31653841)
- AIF1 (allograft inflammatory factor 1): experiment (PMID 31653841)
- HLA‐DPB1: experiment (PMID 31436334)
- HLA‐DRA: experiment (PMID 31436334)
- HLA‐DPA1: experiment (PMID 31436334)
- TMEM119 (transmembrane protein 119): experiment (PMID 31653841)
